NEK3 (NIMA related kinase 3)
Homo sapiens, KEA3, mentha library

Content: binding partners from mentha

Interacting proteins (9):
CDCA8 KATNB1 BPGM VSIG4 CDK13 TNFSF8 NMNAT1 CPNE2 HDAC6
